# POU3F1 (POU class 3 homeobox 1)

Organism: Homo sapiens
Source: ChEA3 tissue library, upper GI
Content: genes co-expressed with the factor in samples of this tissue

Co-expressed genes (300):
TPT1P1, TUBG1P, RP11-136C24.3, GAPDHP2, RP11-416H1.1, RP1-97D16.1, RAC1P1, DCDC2B, EN2, THSD7B, LOXHD1, FOXI2, ADAM18, ACTN3, GRM2, RP5-1107A17.2, RP11-814E24.1, RPL7AP14, NOTCH2P1, PPIAL4G, NPM1P46, FAM120C, MROH7, HMGB3P20, CRYGD,
FAM181B, RP11-307P22.1, NKX2-1, BORCS7-ASMT, HOOK1, UBALD2, CLYBL, RP11-415K20.1, PNKDP1, NPM1P8, PRMT8, BTBD19, UNC93B6, LIN28A, AC073065.3, POU6F2, ZMYM3, GUCY2F, ENPP7P8, STX18, ZNF280C, RP11-90D4.4, NPM1P21, B3GALNT2, USP9YP4,
RMND1, SPATA2, HOXB13, RAB23, RP11-883G10.1, ZNF609, POU2F1, FKBP1C, RPL22P11, PGPEP1, SNX27, GOLGA6L7, RP11-697N18.1, STK31, FAM169BP, STX2, RPS3AP44, UBA6, CYP2T1P, WFDC8, ZNF226, SORCS2, NLRP11, AKIP1, TIGIT,
TXNRD3, HLA-V, SCN1A, BCAT2, HSP90AB3P, NUPR1, RP5-1136G2.1, AC009965.1, CSMD3, RP11-136C24.1, SPATA33, SPDYE20P, AP000620.1, AC013439.4, PUDP, RPL9P5, SNRPGP8, KB-1683C8.1, MRPL48, GLMP, RPL34P21, RP11-1084J3.1, KRT90P, RSPO1, NRBF2P3,
KRTAP5-7, SPDYE22P, NF1P9, PRDM13, IPO7P2, SERPINI1, CFAP95, PRR32, SPOPL, DLGAP3, EEF1DP4, SLC15A4, FAM167A, C11orf21, TRMT112P6, PAICSP4, HMBS, ACSM4, MARCHF5, TCEAL1, SPMIP3, RASL11A, PPIAP31, RP11-453D16.2, RP11-361M4.1,
SLC1A1, TYW1, RP11-266L9.1, CR1L, RPL35P3, HADHAP1, RHAG, GAPDHP76, RP11-32P22.1, RP11-467M13.3, AC002543.2, PRRT1, CICP11, RP1-182O16.1, DMRT2, GCM1, EPB42, PALS1, CFAP77, NTAN1P3, MTND6P18, RASL10B, RUNDC3A, KRABD1, GNGT2,
TMPRSS9, RP11-290L7.5, UBE3D, PITPNM1, HBBP1, C2orf15, BPIFC, FLRT2, TSGA10, GABRG2, PHOSPHO1, ALAS2, KLF1, EVA1C, AL353662.1, SLC25A39, RPL23AP18, AC021106.1, ACP6, GYPA, RAB2B, ST6GAL2, PLPP4, SLC27A1, YPEL4,
CDKN2D, TMCC2, KANK3, SERTAD4BP, BANK1, HBQ1, KRABD5, COX4I2, RPL21P17, TMEM116, RSBN1, ABHD15, TENT5C, ZNHIT2, TSPAN32, ALOX12P2, ATG4A, GRAPL, ARL4A, SCN2B, DLAT, AMY1A, CCDC60, SMIM20, ARG1,
CCDC144NL, RP11-195F19.5, PNCK, WNT2B, PAPOLA, TRIM58, FECH, TCF12, PEAR1, AHSP, C9orf78, AP2A2, AC013267.1, SLC25A37, TRIM60P18, KLHL4, SFXN3, MDC1, ZNF44, LPIN2, PHYHIPL, RP11-428L21.2, TDP1, SELENBP1, PLEK2,
TAF12, RNF181, TOMM20, CASP9, FABP7, NARF, MAML3, FAM217A, ANKRD26P1, TMEM74, NDUFB4P11, KCNJ10, ATP5PD, RP5-864K19.6, TPGS2, NLRP8, ZNF585B, GAPDHP73, APOBEC4, EMC8, HPS1, ASPRV1, CYP4X1, TUSC2, RP11-492D6.3,
GLRX5, OSBP2, MTA1, RGS14, PWWP2B, NOL11, KEL, CHMP1B, RARRES1, TARM1, RP11-341D18.2, TMIE, GYPB, ZNF438, EFHC2, MARCHF10, ISOC1, ATP6V0C, SRGAP2D, SH2D7, FGFR1OP2, PPP2R5B, NAT16, MIB1, MEX3C,
AC004386.4, CMC2, ANKRD55, SOX13, LYL1, RP11-795F19.5, AOC1, ZSCAN31, CCNDBP1, TCL1A, ABCD2, MPP1, SLC27A4, LAGE3, RNF170, HPCAL1, MAP1LC3B, PLIN5, WEE2, EMID1, MICAL1, ACP3, PZP2P, CLEC4D, ISCU
